# r7 part of parvocellular medial vestibular nucleus

Organism: Mus musculus (genes given as human orthologs)
Source: Harmonizome dataset Allen Brain Atlas Adult Mouse Brain Tissue Gene Expression Profiles
Set type: tissue
Association: gene-tissue associations by differential expression of gene across tissues
Measurement: gene expression by in situ hybridization

High expression (767):
LRRC52, MKKS, KLB, HMOX1, IPO8, DCAF11, LEMD3, INMT, GAL3ST2, JAK3, LRRC47, MISO1, BICD1, UQCRFS1, KBTBD3, CSGALNACT2, TYW3, KLHL9, ZNF616, IGSF23, PRDX5, SLC15A4, CCDC90B, PRKDC, PLEKHM2,
VSIG1, DESI2, OXLD1, CUL4B, AP1S3, TMTC3, NRL, CYP2S1, ATG3, WDR35, ZNF106, ATP13A2, ZNF704, WFIKKN1, MUL1, OGDH, SF3B2, NDUFS1, GAN, HYAL2, RUVBL1, DSC2, PAX4, TMEM61, CEP164,
DDX11, TRIM66, ATP6V1F, FBXO7, METTL15, SLC30A7, SNAP23, RABEP1, ADAMTSL4, COL8A1, MFSD12, CHM, ATP5F1C, FAM174A, ABCA13, GHR, MITF, OR10Q1, AQP1, TXLNA, DGKQ, ANKRD34B, NODAL, ANKS1A, EIF3H,
SUPT16H, ACAT1, GOT2, MAP4K2, TGFB1, TADA2B, CAPN15, SLC22A23, SMAP2, C16orf90, TAF1B, ARHGEF10L, EVX1, ALDH5A1, TMEM192, FXYD1, LAMA1, PIP5KL1, SLC22A17, DMAC2, NDUFS8, KLHDC2, RPN1, SYNJ2BP, CCDC43,
DLST, ACOT4, MIER3, SCAPER, KLF1, NELFB, RABGAP1, LIPT2, PLEKHG3, PLAAT5, LMNTD2, SRP68, PLEKHS1, ELAVL1, WDR70, NFATC2IP, NLRP12, SLC37A1, BOLA1, MRPS25, FOXI2, IL11RA, HDHD3, ADSS2, TMEM127,
PSMD1, ITPRIP, GNAI3, DIP2C, HERPUD1, UCHL5, NDUFAF5, PLEKHN1, ZNF585A, FOXO4, TRAPPC8, LCN10, TBATA, SAA2-SAA4, ITGB2, MAD2L1BP, POLDIP2, TMEM139, LIN52, CFAP36, WDR73, ADH5, PIGX, NSRP1, KCP,
IFNG, SCG5, TP53INP2, TRAT1, CLPTM1, AP3B2, DDX1, RPUSD4, SERAC1, SDR16C5, KAT5, IPMK, TMEM202, TGFB2, LRP5, TTC34, TPCN2, PPFIBP2, MAP2K7, FASTKD3, ENPP4, LY6G6C, MAST2, CA13, OTC,
CATSPER2, UQCC6, ARL5A, MKNK2, ZNF142, COQ3, CHCHD1, TMC7, UBFD1, SH3TC1, DHX37, SUDS3, SMIM23, ASB2, LRP6, TC2N, PCOLCE2, HNRNPA2B1, CEPT1, NDUFAF2, FANCA, OAT, SRI, NT5C3B, CLTC,
ANKRD61, NDUFAF7, ARHGAP44, DECR2, C8G, TAFAZZIN, STIP1, RACK1, CS, WDR20, ZKSCAN5, TASL, ZNF112, ASB14, OR10C1, UCP3, ANGPTL6, RFXANK, CHCHD7, GKAP1, VRTN, C11orf97, PIDD1, NIPSNAP1, ZNF341,
MECR, F5, B3GALT4, SOSTDC1, H2AZ2, THEMIS, PCDH9, RBPMS2, RIT2, MGAT4B, ODR4, ABCC8, POLR3E, SMG7, ALDH7A1, UTRN, TARM1, NEK9, NAPB, ITGA6, RS1, TANGO6, RB1CC1, TAMM41, GPX2,
MSGN1, TINAG, PSMF1, TYMP, BTRC, SLC25A39, TXN, PPY, ZCRB1, SPOCK2, MARS1, DGLUCY, PSPN, NSDHL, NDUFA10, TM2D2, CEP57, MREG, ENY2, UCK1, SCX, CISD3, RP1, ERICH3, PSME3,
DDX49, PARG, STARD9, PLSCR5, GTF2E1, NUS1, LSMEM1, MROH1, UBE2L3, ATG2A, FZD4, RRN3, NAGLU, MFRP, OLIG3, FAN1, C16orf86, GATAD1, PDZD7, SPTSSA, APOO, PHOX2A, ADAMTS17, TKTL2, BABAM1,
MLF1, UBE2D2, GAB1, VEGFB, MPHOSPH8, VPS35L, LAMB1, FOXR1, NICN1, RAB28, F13A1, TAFA5, CLK2, AIFM2, PRKAA1, LRRCC1, ACY3, CST3, PCDHB16, LRRC59, IL12RB2, HEXA, TTC38, CKAP2L, SAMD15,
TCF19, NOX1, SUPT3H, PTDSS1, NKPD1, LRRC58, DCDC1, INO80D, GPATCH11, DNAJA2, NDUFC1, ID1, OSGIN2, GPBP1L1, ZNF579, GML, SCN9A, SGK1, COL13A1, LIN7C, FREM1, COG5, R3HDML, ALDH2, TEDC2,
SAMM50, ING1, INHBA, OGDHL, BIVM, MOCOS, SEMA6D, CLEC10A, AP1M1, DNAH6, COL8A2, KIF9, SNAP47, AUH, KLC4, PARD6B, XPO4, PHKG2, PMEL, COL11A2, ACBD4, FASTKD2, C12orf56, WARS1, SCGN,
MGAT5, TMEM69, SMG8, FAM227A, ZBTB24, ENO1, PKD2L1, UQCR10, RIPPLY2, DHX29, TMF1, ATP13A3, UHMK1, MARCHF10, AARD, ZNF597, SLC39A9, CD164L2, UBQLN4, MNAT1, MID1, LOC100505478, HMX1, TAF6, EPG5,
ETV3, DUSP28, FNDC5, ERVFRD-1, SLC24A4, F11R, UAP1, RRAGB, SEC23A, STEAP2, HYKK, VSIG10, XPO6, NPRL3, KL, PLEKHG2, NDFIP1, ZNF329, PPP2R3C, ESRRG, ZNHIT6, FHOD3, DACT1, PDE3B, STRA6,
AK3, XTBD1, PAFAH1B3, GEMIN6, ADAP2, SLC13A4, SAE1, C1orf146, CCDC61, GFRAL, SLC25A33, YJU2B, KLHL1, UBE2Z, BRCC3, OR51T1, TMEM225, ITPKB, LCN6, YPEL5, MYPOP, UBE3C, DYNLT3, CCDC8, TAAR9,
TMT1A, B4GALNT2, SLC12A6, SYCE2, SMAD1, TTLL7, AKR1B1, INSRR, ISCA2, ACACA, NPR3, ZBTB4, ZNF827, CYS1, STRA13, SRP54, ARHGAP29, MAST4, RAVER1, DDT, PAQR4, TAF15, ABHD10, RUSF1, AIP,
SUSD1, NRSN1, ZEB1, MMEL1, DAO, MICALL2, HYPK, DEFB116, BRSK1, HAGHL, UQCRHL, LTBP3, SLC30A5, LRPPRC, LRRC8C, TMED5, PRLHR, STARD5, ZNF251, AMIGO1, PROX2, TTN, TMEM169, RLIG1, ATP6AP2,
HELQ, PHB1, SLC15A3, GANAB, EPHB4, IDH3G, ZC4H2, MRPL10, FAM163A, HMX3, PHF6, KMT2A, DCUN1D4, MRPL34, TMEM43, SPESP1, ENO3, TRPM7, AZIN2, RNF6, MCM8, CCDC97, UGT1A6, KPLCE, TUBB1,
RMDN3, ZNF276, IFNK, PIK3C3, PRORP, YPEL4, PPHLN1, OVCA2, BBS1, MKRN2OS, KCNH2, ELOVL7, RIN3, ZNF846, SGMS2, KLK14, ZBTB49, KRT12, FUNDC1, RHOJ, PTPRC, ZNF8, EXOC3L1, DNAJC9, OAS3,
MOB4, CPT1A, LASP1, NACC1, PIK3CB, KCTD14, DNAJC6, DCUN1D5, ALS2, TIMM8B, WDFY3, PM20D1, IDH3B, LIN9, ACAD8, BEND3, PSMB7, MSH6, TMEM250, SLC67A2, ACAD9, OXCT1, TRPM5, LMNB1, GSPT1,
ATP8B1, CNDP2, OTX2, TPD52L2, MTPAP, GTF2F1, TRIM26, GFRA4, EIF3K, CRISP1, YTHDC2, TBC1D1, PRRX1, CAPN7, MGRN1, IDH3A, NXF1, LETM2, RNF222, IFT81, CCT4, ESF1, PGCKA1, COPS6, CYP4F2,
ST8SIA4, BLOC1S1, MFN2, KPNB1, TSC1, MRPS6, HADHB, PCSK4, BCLAF3, FGGY, PLCL1, BICC1, ANTKMT, NOP10, CCT2, RGN, TAS2R38, PSMD13, STX12, A2M, PARN, DMBX1, CHCHD4, CDC5L, ZC3H7B,
PKHD1L1, CABP7, USP29, IFT22, TADA3, MINDY1, ZNF35, TTC33, ARMCX5, GAS2L1, EIF1B, CADM1, SMO, SAT2, PMVK, PRMT9, SLC35B3, INKA1, UROD, DPYSL2, HFE, BORCS8, GPI, GDF10, DEXI,
USP49, INTS11, BPIFB1, RPRD1B, ADPRH, PREP, STX17, RBBP5, YTHDF1, CTNNBIP1, LRRC34, TEX55, IFT27, FAM111A, TNFSF8, TMCO1, FIBIN, COG7, PTCRA, CA5A, GFER, POLDIP3, SLC35B1, ZFTRAF1, RGS17,
FDPS, CFAP300, NIT1, TAF11, IQCH, SLCO5A1, PRR32, GEMIN5, NFRKB, LAMC3, NRSN2, LGALS4, PIGT, MMUT, AIF1, RPF1, C2orf68, APOL2, LZTFL1, DENR, NTRK1, FDXACB1, TMEM201, POLR3K, MRPL22,
SLC25A36, NSD2, CYTH4, MPP4, GAS6, GOLGB1, PCM1, SH2D1B, NKRF, PEX11B, GPSM3, ACOT13, QNG1, PTBP2, PATJ, PHGDH, DIS3L, IGSF5, FAM53C, OR7A17, ATG14, DHX9, SCG3, FAM170A, LYRM4,
CLEC4D, ZDHHC22, HIGD1B, OR1S1, RPS27A, MTHFS, SREBF1, ELAPOR2, AGO1, MSRB3, METTL26, NDUFA8, GLS2, ATXN10, DCAF8, NUP98, ZNF628, GBGT1, DNPEP, FBXO41, CFAP65, STAU2, TMEM237, CCDC34, STK38L,
CDR2, ATP11C, H3C8, EIF3J, SPMAP2, SARAF, RBFOX2, SLIRP, FOXP4, COG6, CDKL1, SFXN4, PRKRA, TRMT2B, KLHDC9, ARHGAP12, CREBL2

Low expression (526):
HSD17B4, PRMT2IP, APPBP2, F2RL1, SERPINA1, DHRS11, NXNL1, NR4A1, PLPPR5, GTF2E2, DHFR, TUBG2, METAP2, ARHGEF2, SSU72, RCC1, EIF3M, NABP2, RPAP2, CDCA3, TLCD4, DAB1, NOP16, BTBD3, NUP88,
MTERF4, TTC8, THAP1, SIRPB1, DDX39B, EPN2, PRKCZ, BSND, LECT2, GDF6, ERLEC1, PUM1, SP110, AREG, TRAF1, ALAS1, SCN5A, MED29, TMEM144, LHX2, VPS37C, ANAPC16, ARHGAP17, ESM1, SNX11,
E2F1, KRAS, REEP3, CRTC2, MORC1, SMC5, SNU13, TMCC3, SKA2, FUBP1, INF2, HOXC12, SNX24, MATN1, CHMP7, DOK3, ITGB7, POLR2H, NNMT, SPATA32, LPAR3, HINT3, RNPC3, SSX2IP, SMTNL1,
GPR26, SLC16A11, KCNJ6, PLA2G15, CBX2, RABIF, SPATA2L, HHIPL2, ARAF, PDE6A, RTP4, SAP18, CRY2, MAP7, CD5, BSPRY, RBM11, DHX33, ZNF22, RPL11, WDR45B, NEUROD4, NMD3, BKGD, KMT5C,
CDCA5, CDC42EP1, SLC30A4, HBS1L, AUP1, EIF3B, SUMO2, TRIB2, EMC3, MRPS17, MICAL2, EVA1C, HMCN1, SHTN1, NUP42, AGPAT1, GCH1, POLR1G, STMN4, CPT1B, SUGP2, CCN5, RNF122, NUDT2, PLEKHO2,
SLC17A9, ZSCAN20, PHF23, TENM4, RCAN1, RNF180, POLE3, OR5A1, CHRNB2, SCLY, AVPI1, MGAT1, ERCC3, SERPINA12, GRPR, UCMA, MYOZ1, KCNK10, NTMT1, YIPF5, MIOS, ADAT1, HS3ST1, GATD1, PPP1R7,
ZBTB33, PAN3, ACO1, STAT5B, FBH1, DPYD, CHCHD6, PROZ, ZMYND11, TMBIM6, SRPX2, MDFI, PIK3R6, DYNC1LI1, SSRP1, CCDC77, PHF14, CZIB, PACRGL, IFRD1, SFSWAP, SNRNP70, EXOSC7, AMBN, RER1,
SYS1, MANSC4, MISP, CACNG3, ASIC4, LRRC42, KDM3A, THOC2, INPPL1, FGD2, RP1L1, B3GNT3, NUDT21, ZFYVE1, RHEBL1, LINGO1, VILL, SLC3A1, LYRM2, CILK1, RPUSD1, FAM110A, KCNH5, ITGAV, PHTF2,
VMAC, MRPL36, TSPAN10, GALNT18, SPTLC1, GIMAP6, UCN3, EFNA5, ERBB2, GDPGP1, B9D2, RGMB, SDS, RFX7, RSBN1, HABP2, C5orf52, FIZ1, NR3C1, TSPYL1, FBP2, MFAP2, OR2T8, PRDM9, NATD1,
QPCT, USP1, PALM, CYP3A5, IGSF3, G6PC2, SSR3, PPP1R9B, PUM3, GCK, VSIR, PSMD4, TBC1D10A, PADI6, CSN3, B4GALT6, CASP16P, TRHDE, GPR39, RAD54B, SFXN2, VTI1B, ELL, TLE3, UBE2T,
CTSE, OR10P1, STRIP1, RFC3, STIM1, FAM133B, LOXL3, HRAS, ENOX1, EYA2, MEPCE, CDK19, PRRT4, VASH1, PCDHGA12, PLK4, DYRK1A, CCDC125, BLK, ALDH3A2, HOOK2, NUDC, YIPF4, ZNF426, EMP3,
GNMT, TRIM68, DCTN6, CDC42SE1, ECT2, GOLGA7, PFAS, MCOLN3, GABRB2, KCNK16, RNF144B, C1orf56, LMBR1, P4HB, SRSF11, POU2F1, HYAL1, CHST4, PRPF19, CA4, DPF1, TMC8, SOBP, MCM5, EFCAB6,
SESN2, SPRY4, GRIN2B, LRRC26, HSD17B13, SSH3, DNASE1L3, AVP, KANSL1, FNDC7, RBM8A, MACIR, FERMT1, GSTM3, LYPLAL1, METRNL, VMA22, CBR3, EDARADD, SLC1A2, EXTL3, UBL7, IQCF5, DERL1, S100G,
CD7, TRPC4, SMG5, FIGLA, LZTR1, SERBP1, RBSN, SH3BP2, EDF1, GPR17, TSPAN9, KLF15, SCAMP4, SIRT3, BCL11B, FBP1, FLCN, RIOK2, P3H3, WAC, ANKRD49, EXOSC10, MPDU1, TRIR, CLVS2,
EIF4EBP1, CAVIN3, RNASEK, BNC1, MRPS16, DCTN5, TBC1D16, CXXC1, C10orf53, APIP, TAOK1, PRSS23, RBMX2, MAPKAP1, TOMM6, RAD51AP1, PFDN2, N4BP2L2, FAM20B, DGKK, MAT2B, GYPC, COMT, RFC4, LRRC40,
CINP, SGCE, MIMS2, SLC66A1, EAF2, KAT2A, CERT1, SLC36A2, ZDHHC4, RRP7A, HSD3B2, SHISA5, PCDHGB3, CENPB, FBXW4, TBPL1, SEBOX, ACSM2A, HP, KLHL10, CARD11, SLCO4A1, NAB2, FAM32A, DSG1,
PLA2G3, MED27, GFPT2, DIABLO, EIF4EBP2, UHRF1, BRINP1, FGD6, CCL21, TNNI3, GAB3, DGKG, CNOT10, CHST6, SH3RF2, CYRIA, ITPRID1, SLC22A14, CNFN, REXO2, ADAT2, FHL2, AIPL1, ST8SIA6, MRPL38,
TAGAP, P3H1, TMEM179B, POGLUT2, FGF9, ZNF282, CCDC59, APOC4, TCEAL7, CDH4, AGPAT5, TRAPPC2L, GPR3, MTMR9, RORB, NUDT15, PLEKHG5, SPP2, RPL21, PRNP, INPP1, ADA, RNPEPL1, MCOLN2, OSBPL6,
PRSS46P, POLE2, SPIC, MCM7, HACD2, LYZL1, PAFAH1B2, TM9SF1, SUN5, TIMMDC1, ACOXL, NXT1, INIP, YJU2, ADH7, RSU1, MICAL1, SH3YL1, KRT13, MAGEH1, PROC, CD68, EEF1G, IFFO2, APBB1IP,
MELTF, POP4, ATP6V0A4, ARPC1B, PKM, CTU1, GLE1, LUC7L, FAM171B, C6orf62, RHOBTB3, ECHDC1, GNAI1, PICALM, DYNLT4, RABEPK, SENP3, TCL1A, NCAPH, IL2RB, PDLIM1, PHF21B, ARID4A, PLB1, CD38,
DAB2IP, FXYD7, CPT1C, NARS2, DUOXA1, CDKL5, AKIRIN1, CNGA1, IL31RA, COL23A1, TMEFF1, FOXB1, FASLG, FNBP4, C3orf70, MLLT3, EIF3I, ALG3, DAAM2, ELMO2, CNNM4, NCK2, MYT1L, ASPHD2, UBE2H,
CCIN
